Organism: Homo sapiens
Source: Harmonizome dataset GO Molecular Function Annotations 2015
Set type: molecular function

Genes (9):
NTRK1, FURIN, NTRK2, NGFR, PCSK6, NTRK3, SORT1, HAP1, NTF3

Gene set: neurotrophin binding
Interacting selectively and non-covalently with a neurotrophin, any of a family of growth factors that prevent apoptosis in neurons and promote nerve growth. (Gene Ontology, GO_0043121)
Link: http://amigo.geneontology.org/amigo/term/GO:0043121
